Benzo[B]Thiophene-2-Carboxamidine
Homo sapiens, Probes & Drugs

Targets (6):
- PLAU (plasminogen activator, urokinase): biochemical pActivity 5.64
- TPSB2 (tryptase beta 2): biochemical pActivity 5.0
- PRSS1 (serine protease 1): biochemical pActivity 6.0
- F10 (coagulation factor X): biochemical pActivity 4.68
- PLAT (plasminogen activator, tissue type): biochemical pActivity 4.82
- F2 (coagulation factor II, thrombin): biochemical pActivity 4.24
